Organism: Homo sapiens
Source: TransmiR v3, literature

Regulated microRNAs, direction not stated (1):
- hsa-mir-32: HCT-116, DNA pull-down assay and mass spectrometry (MS); PMID 30881496

Transcription factor: PRDM6 (PR/SET domain 6)
